CA4 (Homo sapiens): relations recorded in MSigDB transcription factor motif sets

CA4 has its expression controlled by ESR1; ETS2; LEF1; PAX4; SPI1; VSX1.